# GLIADIN

Organism: Homo sapiens
Source: DSigDB
Evidence: text mining of abstracts

Genes named with it (16):
- AGA (aspartylglucosaminidase): PMID 21641886, 21942854, 21366336, 22359441, 23984403
- ALB (albumin): PMID 21328942, 20879528, 23294062, 22649920, 24098371, 21327555
- CD4 (CD4 molecule): PMID 21438352, 22348021, 24193199, 22732901, 24724018, 24142230
- CSN2 (casein beta): PMID 22535227, 20232891, 24139899, 22983381, 24962563, 23984403
- FOXP3 (forkhead box P3): PMID 21832836, 21317917, 22348021, 22878839, 21468011, 21468011
- IL10 (interleukin 10): PMID 21683079, 23108099, 22348021, 24831843, 21091908, 24768947
- IL15 (interleukin 15): PMID 23134879, 20166880, 21843037, 22760575, 21420224, 23966426
- IL27 (interleukin 27): PMID 19940509, 19940509, 20571486, 20571486, 21420224, 24193199
- IL2RA (interleukin 2 receptor subunit alpha): PMID 21843037, 21946279, 22824744, 21468011, 21949691
- IL6 (interleukin 6): PMID 21420224, 23657133, 24831843, 21091908, 20153259
- INS (insulin): PMID 21849672, 23785500, 22805744, 21615797, 24601565, 24724018
- NELFCD (negative elongation factor complex member C/D): PMID 20061410, 24915573, 22824744, 20153259, 20406323, 21949691
- TGM2 (transglutaminase 2): PMID 19664074, 24773630, 20357057, 21857243, 22249805, 22494246
- TJP1 (tight junction protein 1): PMID 20560983, 21832836, 24710505, 21028948, 24483336
- TNF (tumor necrosis factor): PMID 23921625, 22649920, 23429235, 23093796, 21985845, 20514534
- TOR1A (torsin family 1 member A): PMID 24917978, 22805744, 23981538, 24841193, 20471632, 22811701
